Organism: Homo sapiens
Source: Probes & Drugs

Targets (7):
- GAA (alpha glucosidase): biochemical pActivity 4.75
- NPC1 (NPC intracellular cholesterol transporter 1): biochemical pActivity 5.85
- MAPT (microtubule associated protein tau): biochemical pActivity 4.6
- RORC (RAR related orphan receptor C): biochemical pActivity 6.45
- SMN1 (survival of motor neuron 1, telomeric): biochemical pActivity 4.95
- RAB9A (RAB9A, member RAS oncogene family): biochemical pActivity 5.85
- FTL (ferritin light chain): biochemical pActivity 4.55

Compound: PD233762
